ARRDC1-AS1 (Homo sapiens): relations recorded in curated interaction databases

ARRDC1-AS1 interacts with CRYAA (BioGRID) [PMID 24453475]; DAPK1 (IntAct/BioGRID) [PMID 29513927].